Organism: Homo sapiens
Source: Enrichr library Rummagene signatures
Set type: gene sets mined from supplementary tables of open-access papers
Resource: https://rummagene.com/

Labelled up (47):
- GNB3 (G protein subunit beta 3)
- PRKX (protein kinase cAMP-dependent X-linked catalytic subunit)
- ADCY8 (adenylate cyclase 8)
- GNB1 (G protein subunit beta 1)
- TAS2R31 (taste 2 receptor member 31)
- PRKY (protein kinase Y-linked (pseudogene))
- TAS2R46 (taste 2 receptor member 46)
- PDE1A (phosphodiesterase 1A)
- TAS2R40 (taste 2 receptor member 40)
- TAS2R36 (taste 2 receptor member 36)
- TAS2R39 (taste 2 receptor member 39)
- GNAT3 (G protein subunit alpha transducin 3)
- TAS2R1 (taste 2 receptor member 1)
- TAS2R45 (taste 2 receptor member 45)
- ADCY4 (adenylate cyclase 4)
- TAS2R7 (taste 2 receptor member 7)
- ASIC2 (acid sensing ion channel subunit 2)
- TRPM5 (transient receptor potential cation channel subfamily M member 5)
- ADCY6 (adenylate cyclase 6)
- TAS2R19 (taste 2 receptor member 19)
- TAS2R38 (taste 2 receptor member 38)
- CACNA1B (calcium voltage-gated channel subunit alpha1 B)
- ITPR3 (inositol 1,4,5-trisphosphate receptor type 3)
- PLCB2 (phospholipase C beta 2)
- TAS1R2 (taste 1 receptor member 2)
- TAS2R43 (taste 2 receptor member 43)
- PRKACB (protein kinase cAMP-activated catalytic subunit beta)
- TAS1R1 (taste 1 receptor member 1)
- TAS2R50 (taste 2 receptor member 50)
- GRM4 (glutamate metabotropic receptor 4)
- SCNN1B (sodium channel epithelial 1 subunit beta)
- GNG13 (G protein subunit gamma 13)
- GNG3 (G protein subunit gamma 3)
- PRKACA (protein kinase cAMP-activated catalytic subunit alpha)
- TAS2R30 (taste 2 receptor member 30)
- SCNN1G (sodium channel epithelial 1 subunit gamma)
- TAS2R4 (taste 2 receptor member 4)
- TAS2R33 (taste 2 receptor member 33)
- TAS2R20 (taste 2 receptor member 20)
- TAS2R13 (taste 2 receptor member 13)
- KCNB1 (potassium voltage-gated channel subfamily B member 1)
- TAS2R16 (taste 2 receptor member 16)
- TAS2R41 (taste 2 receptor member 41)
- TAS2R10 (taste 2 receptor member 10)
- TAS2R3 (taste 2 receptor member 3)
- CACNA1A (calcium voltage-gated channel subunit alpha1 A)
- SCNN1A (sodium channel epithelial 1 subunit alpha)

Set: PMC4496176-oncotarget-06-8687-s002.xls-breast up-regulated-Unnamed 11
Study: PMC4496176
